Organism: Bos taurus
Source: Gene Ontology annotations
Aspect: biological process
Evidence codes: IBA biological aspect of ancestor; IEA electronic annotation

Genes annotated directly (2):
- PCNA (proliferating cell nuclear antigen): involved in, IEA
- MCM6 (minichromosome maintenance complex component 6): involved in, IBA

Further genes annotated to more specific terms (9):
- BRCA2 (BRCA2 DNA repair associated)
- CDC45 (cell division cycle 45)
- CDT1
- GINS1 (GINS complex subunit 1)
- LIG1 (DNA ligase 1)
- MCM3 (minichromosome maintenance complex component 3)
- POLA1 (DNA polymerase alpha 1, catalytic subunit)
- RAD51 (RAD51 recombinase)
- RECQL5 (RecQ like helicase 5)

GO term: mitotic DNA replication
Any nuclear DNA replication that is involved in a mitotic cell cycle.
Identifier: GO:1902969
Synonyms: DNA replication involved in S phase involved in mitotic cell cycle; DNA replication involved in S-phase involved in mitotic cell cycle; mitotic cell cycle DNA replication; mitotic nuclear cell cycle DNA replication
Parent terms: is a nuclear DNA replication; is a mitotic cell cycle process
Child terms with annotated genes: mitotic DNA replication initiation (3); mitotic DNA replication preinitiation complex assembly (1); DNA strand elongation involved in mitotic DNA replication (1); mitotic pre-replicative complex assembly (1); Okazaki fragment processing involved in mitotic DNA replication (1); mitotic DNA replication maintenance of fidelity (2); mitotic DNA-templated DNA replication (1)
